hsa-miR-320a-5p
Homo sapiens, DIANA-TarBase v9

Targets supported by HITS-CLIP (5):
BSG, SPTBN1, PIP4K2A, HNRNPH1, PKM
